Lung Large Cell Neuroendocrine Carcinoma
Homo sapiens, Harmonizome dataset DisGeNET Gene-Disease Associations

Link: https://www.disgenet.org/browser/0/1/0/C1334363
Set type: disease
Association: gene-disease associations curated from genetic association studies
Measurement: genetic association by data aggregation from genome-wide association and other genetic association studies

Genes (11):
MCAM, CD274, LCN1, PDGFRA, NES, NAPSA, ALK, KIT, KIF5B, SST, KL
